Organism: Mus musculus
Source: MSigDB 2026.2.Mm, GO biological process

Members (10):
Bmp4 Bmp7 Cdc42 Edn1 Ednra Folr1 Hand2 Pitx2 Sema3c Twist1

Set: GOBP_CARDIAC_NEURAL_CREST_CELL_MIGRATION_INVOLVED_IN_OUTFLOW_TRACT_MORPHOGENESIS
cardiac neural crest cell migration involved in outflow tract morphogenesis
Exact source: GO:0003253
